regulation of digestive system process (GO:0044058)
Drosophila melanogaster, FlyEnrichr library GO Biological Process GeneRIF Predicted zscore

Set type: genes predicted for the term from their co-expression with genes already linked to it

Genes (106):
- 2mit (2mit)
- 5-HT2B (5-hydroxytryptamine (serotonin) receptor 2B)
- Ace (Acetylcholine esterase)
- Actbeta (Activin-beta)
- AGO1 (Argonaute-1)
- Alk (Anaplastic lymphoma kinase)
- Aplip1 (APPL-interacting protein 1)
- Appl (beta amyloid protein precursor-like)
- bchs (blue cheese)
- brp (bruchpilot)
- bun (bunched)
- CadN (Cadherin-N)
- Cadps (Calcium-dependent secretion activator)
- CaMKII (Calcium/calmodulin-dependent protein kinase II)
- CarT (Carcinine transporter)
- CASK (CASK)
- Cds (CDP-diacylglycerol synthase)
- chn (charlatan)
- cmpy (crimpy)
- Cow (Carrier of Wingless)
- cpo (couch potato)
- CRMP (Collapsin Response Mediator Protein)
- csw (corkscrew)
- Dab (Disabled)
- dlg1 (discs large 1)
- Dop1R2 (Dopamine 1-like receptor 2)
- Dscam2 (Down syndrome cell adhesion molecule 2)
- Eip75B (Ecdysone-induced protein 75B)
- elav (embryonic lethal abnormal vision)
- eys (eyes shut)
- Fak (Focal adhesion kinase)
- Fbxl4 (F box and leucine-rich-repeat gene 4)
- fred (friend of echinoid)
- futsch (futsch)
- Galphao (G protein alpha subunit o)
- Galphaq (G protein alpha subunit q)
- Gfrl (Glial cell line-derived neurotrophic family receptor-like)
- Ggamma1 (G protein gamma subunit 1)
- gogo (golden goal)
- Hr3 (Hormone receptor 3)
- Hs3st-A (Heparan sulfate 3-O sulfotransferase-A)
- Klp64D (Kinesin-like protein at 64D)
- Lar (Leukocyte-antigen-related-like)
- Lgr1 (Leucine-rich repeat-containing G protein-coupled receptor 1)
- Lrrk (Leucine-rich repeat kinase)
- mGluR (metabotropic Glutamate Receptor)
- mle (maleless)
- Mob2 (Mob2)
- Nep3 (Neprilysin 3)
- ninaC (neither inactivation nor afterpotential C)
- Nlg2 (Neuroligin 2)
- Nlg3 (Neuroligin 3)
- norpA (no receptor potential A)
- Nrx-1 (Neurexin 1)
- nSyb (neuronal Synaptobrevin)
- nwk (nervous wreck)
- Oamb (Octopamine receptor in mushroom bodies)
- Obp69a (Odorant-binding protein 69a)
- Octalpha2R (alpha2-adrenergic-like octopamine receptor)
- Or47b (Odorant receptor 47b)
- Or92a (Odorant receptor 92a)
- Orco (Odorant receptor co-receptor)
- pan (pangolin)
- Pcf11 (Pcf11 cleavage and polyadenylation factor subunit)
- per (period)
- pHCl-1 (pH-sensitive chloride channel 1)
- Pka-C1 (Protein kinase, cAMP-dependent, catalytic subunit 1)
- Plc21C (Phospholipase C at 21C)
- Rab3 (Rab3)
- RabX4 (RabX4)
- Rbfox1 (RNA-binding Fox protein 1)
- Rbp (RIM-binding protein)
- rdgB (retinal degeneration B)
- rg (rugose)
- Rh7 (Rhodopsin 7)
- RhoGAPp190 (Rho GTPase activating protein p190)
- rut (rutabaga)
- Schip1 (Schwannomin interacting protein 1)
- sdt (stardust)
- Sema1a (Semaphorin 1a)
- sgg (shaggy)
- Shal (Shaker cognate l)
- shi (shibire)
- side (sidestep)
- Sidpn (similar to Deadpan)
- Sik2 (Salt-inducible kinase 2)
- siz (schizo)
- Snmp1 (Sensory neuron membrane protein 1)
- ss (spineless)
- Sxl (Sex lethal)
- Syn (Synapsin)
- Syt1 (Synaptotagmin 1)
- Syt4 (Synaptotagmin 4)
- tau (tau)
- TBPH (TAR DNA-binding protein-43 homolog)
- Ten-a (Tenascin accessory)
- ths (thisbe)
- tow (target of wingless)
- toy (twin of eyeless)
- trp (transient receptor potential)
- Tusp (tusp)
- unc-104 (uncoordinated-104)
- unc-13 (unc-13)
- wit (wishful thinking)
- wnd (wallenda)
- Zyx (Zyxin)
